GO term: phytanoyl-CoA dioxygenase activity
Species: Danio rerio
Database: Gene Ontology annotations
Description: Catalysis of the reaction: 2-oxoglutarate + O2 + phytanoyl-CoA = 2-hydroxyphytanoyl-CoA + CO2 + succinate.
Identifier: GO:0048244
Parent terms: is a 2-oxoglutarate-dependent dioxygenase activity
Aspect: molecular function
Evidence codes: IEA electronic annotation

Genes annotated directly (1):
- phyh (phytanoyl-CoA 2-hydroxylase): enables, IEA
